Compound: berberine
Species: Homo sapiens
Database: DSigDB
Evidence: PubChem bioassay activity

Targets (4):
- CYP1A2 (cytochrome P450 family 1 subfamily A member 2)
- CYP2D6 (cytochrome P450 family 2 subfamily D member 6 (gene/pseudogene)): Potency 2.5119 uM
- GAPDH (glyceraldehyde-3-phosphate dehydrogenase)
- STK33 (serine/threonine kinase 33)
